# bicd1

Organism: Homo sapiens
Source: Harmonizome dataset GeneRIF Biological Term Annotations
Set type: biological term
Association: gene-biological term associations from literature-supported statements describing functions of genes
Measurement: association by literature curation

bicaudal D homolog 1 (Drosophila). This gene is one of two human homologs of Drosophila bicaudal-D. It has been implicated in COPI-independent membrane transport from the Golgi apparatus to the endoplasmic reticulum. Two alternative splice variants have been described. Other alternative splice variants that encode different protein isoforms have been described but their full-length nature has not been determined. [provided by RefSeq, Jul 2008] (NCBI Entrez Gene Database, 636)

Genes (2):
BICD1 GSK3B
